Disease: Desmoplastic melanoma
Species: Homo sapiens
Database: DisGeNET, all sources
UMLS: C1333280
Class: Neoplastic Process

Score below 0.1, mostly text-mined (20):
RET, BRAF, NF1, S100A1, S100B, CD274, KIT, TP53, BCAT1, BDNF, CDKN2A, CLU, MDM2, MXI1, NCAM1, NFKBIE, PDCD1, SOX10, LOC110806263, H3P10
